Organism: Homo sapiens
Source: Harmonizome dataset JASPAR Predicted Human Transcription Factor Targets 2025
Set type: transcription factor
Association: target gene-transcription factor associations predicted using known transcription factor binding site motifs
Measurement: association by computational motif search

Genes (2500):
RUNDC3B, PRR20E, TUBGCP2, CDC42EP5, H4C15, KLK6, CENPS-CORT, CSF2RA, H3C7, BUB1B-PAK6, OPN1MW3, RPS6KA2, FUT1, FGF21, RNF7, CACNG6, GZMK, BPY2B, BPY2, SLC25A45, IL17D, OR2C1, CYLC1, TMEM204, TMC4,
ZP4, DCUN1D1, NAPSA, CSRNP3, AMTN, RGS1, FAM222A, IL3RA, PISD, WFDC1, EHBP1, H2BC4, GRAMD2B, XDH, YEATS2, PRAMEF9, WDR13, DNAJB7, GDA, RBAK-RBAKDN, CD200R1, PMPCB, TVP23C-CDRT4, NEK5, ZNF547,
OR4K1, SPDYE18, SLFN14, SLPI, NTNG2, WDR64, SLC25A15, ST3GAL5, TFDP1, LINC02762, RPS13, TEX36, LSMEM1, MPZ, XRCC3, PLPPR2, ZMYND11, STX19, OR52E5, ZNF679, SLC39A13-AS1, ARPC4-TTLL3, LY9, CRNN, TP63,
STXBP3, WDR48, MRTFB, NUCB1, SMG8, SLC22A13, PSMA4, OR2AK2, TRAF3IP3, OR10G3, B3GNT5, AKR1B10, CCDC7, OR2D3, SLC35G6, TOX4, GAPT, OR5AK2, AOX1, HSP90AB1, CYB5R5, XRCC5, RLN3, TRIM13, TMEM225B,
FANCG, IL36B, TINAG, GFRA2, EHF, FAM3B, OR8B4, TBCA, DDX18, FAM236A, CARD8, DLL3, GCC2, TRMT9B, ZNF2, OR5C1, LGALS3, POLR3GL, ANKRD34A, GUCY2F, NUDT19, ZBTB10, APOC2, ZNF479, PCDHB16,
MALRD1, SGCG, OR4B1, ACOD1, PRAMEF4, OR13H1, ZNF324B, RNASE8, PROC, TXNRD3, MROH7, SDF4, CCIN, OR5D3, AGAP4, HOOK2, UPP1, ASPN, NFKBIZ, NSFL1C, OTULIN-DT, TTC8, STING1, OR1L3, MSANTD3-TMEFF1,
PFKM, ZNF750, EEF1A1, PGA3, CHURC1-FNTB, NRBF2, ANKRD42-DT, SLC9A4, GAD1, SLCO1B1, CPA2, OR5B21, MBD3L2B, CHURC1, CALCOCO1, EGF, NDST4, LRRC37A3, SP8, ZSCAN25, IFNAR2, PGAP1, GSTO1, TCF21, BPY2C,
PLSCR5, CFH, OR52B2, SLC38A1, GLRX2, PFDN4, ENTHD1, DOC2A, MAP3K4, ZFAND6, HMBOX1, INTS9, TEKTIP1, KRABD2, ZNF37A, OR2A4, SLCO1B3, SPMIP10, LEPROT, DCAF6, NDUFC2, BEST2, WNT8A, SCN11A, SLAMF8,
FSIP1, LILRA2, SLC50A1, OR2B6, OR5H6, CDH19, KLHL9, ZNF835, ADORA1, C5AR1, HLA-A, TMEM39B, NEIL1, FYRD1, KLRK1, PDLIM2, OR4F17, OR5B17, OR51E1, SCYGR4, PFKFB1, CCDC80, ELOVL1, SHQ1, KRTAP20-4,
KLRF1, IGFLR1, TRMU, SPDYE8, OR2T11, PCYT1B, RTF1, MYRFL, RNASE11, ALOXE3, SPATA32, OR2T33, PSMD14, CARNS1, OR10H3, PAFAH2, ASMT, OR2A7, RPS4Y2, PCDHB11, SMIM39, PAPPA2, MIURF, LIMCH1, MCCC2,
LILRA1, ACBD7, PRAMEF33, RPS15, PRDM9, DDX17, OR5T3, XAF1, TMPRSS6, ERBB4, GXYLT2, PTPRU, OR5W2, GKAP1, APBA2, OR2D2, UGT1A5, OR2T5, GSTP1, PPP3R1, RNASE6, APLP1, TNFRSF9, ATP5PO, RHBDD2,
CBR3, AADACL4, P2RY8, ADCY7, OR5H14, CTTNBP2, PLEKHG4, SPEM2, CLCF1, FITM1, IL32, LGALS3BP, NPPC, ABHD12B, NPIPB12, GALNT18, CCZ1B, FREY1, CRIPTO3, ICE1, ABRACL, TCEAL4, CCR2, NLRP12, SPDYE16,
SH2D1A, ORM2, LBHD2, CLEC12B, RAPGEF3, ISG20, PGLYRP3, RASSF3, GPNMB, CPHXL, PCDHA6, ALPP, TNFAIP1, IFT20, DCBLD1, CAV2, SUFU, TIMM10B, ARFIP2, TLR6, TAF4B, GPR142, LY6G6F, FAM156A, PIK3C2G,
PCGF5, PCDHGC5, NDUFB6, IGFN1, IL11RA, PADI1, TGM6, SPATA45, SERF1A, SERF1B, MGST1, CCDC180, SPNS1, ESM1, TARP, SND1, B4GALNT2, PMEL, ATP7A, PGK1, RGS18, PTGES2, AKR1C1, ZNF23, ZNF397,
TTC5, ALG14, POLI, TMEM174, PIK3C3, ABCB1, NFE2, COPZ1, XAGE1A, WFDC11, RGPD1, SLC27A4, TRNP1, KRTAP24-1, SMPDL3A, ARMCX5, CCR6, S1PR1, LCE3C, MOBP, CD48, MAPRE2, CEP152, USP14, PLAAT4,
ZNF514, FAIM, DNAJB13, REXO2, CCNB3, GNAT2, RPIA, EIF2AK3, ATF3, SELE, DEFB110, NAIP, TUNAR, TAC3, LRRC72, TMEM222, CLDN22, HTR3E, PDPK1, TGFBR3, ITIH2, UCHL3, COMMD6, AQP8, ALKBH8,
LDHA, PCDHA13, UGT2B7, SH2D3C, OPN3, HEXA, TP53I3, OR10P1, TMEM117, NOAZFP, PIGT, C8A, TMEM181, ABCA4, SMR3A, SPPL2B, LSM7, CRBN, LMBR1, DUT, MACROH2A1, HNRNPC, OR2B3, RHOH, OR4C5,
SLC23A1, OR9Q1, SMIM33, DDX60, TBC1D31, PPT1, OR2B2, ANXA8L1, PNLIP, MRPS14, RSL24D1, MTRF1, ANKUB1, KCNH8, CHMP4B, HLA-DRA, ABI3BP, GTPBP8, MLLT11, EXOSC8, OR6C70, VEPH1, RAD51D, FNDC8, RCAN1,
PTPN2, PAGE4, NUFIP1, GPALPP1, SMIM23, ZNF101, FZR1, KIR2DL4, DEFB129, PWP1, TOMM40L, FCRLB, PTGDR2, NDST1, NGLY1, OR4A16, RBM10, ZNF776, RPL29, NFIA, MYF6, ARMC1, OR51G1, IYD, FLT3LG,
PALMD, KRTAP26-1, GPHRA, LRRC17, TAB3, NDRG1, OR5D14, SCARB2, FATE1, MFAP2, SPATA19, PRAMEF26, OR5B3, CAMKMT, PREPL, SPAG16, ZACN, CAGE1, SLC11A2, STK11IP, ASS1, DNLZ, OR13C4, LRRC8C-DT, ZNF236,
BPIFC, UBQLNL, TPH1, ADAM20, NLRP4, ACOT2, ZFAND2B, PNPT1, ITPKC, ATP6V1G3, MAGEB17, ZNF197, KCNN4, ZNF17, GPR150, VAMP7, KRTAP4-2, RAB10, BDH1, EPAS1, SERP1, SELENOT, SCGB2B2, NKTR, CCN4,
IL2, PLS1, PTCD1, ATP5MF, ATP5MF-PTCD1, WNT5B, DYNLT5, TIRAP, ARL9, SGPP2, OR9G4, KLK12, LIPM, ADM2, CAMLG, ZNF213, SERPINB1, CD84, CRYBG2, NGFR, IKZF4, SNX12, VASH2, EXO5, IZUMO1,
RPS27, FCGRT, LGALS16, CHLSN, GAGE12B, GP6, SYTL5, IL1B, NAT8, PABIR1, MYADM, SLC38A9, ADGRE1, PPP3CA, BRINP2, TMEM150B, OR51A2, ADGRG4, OOSP1, BTBD9, CCL14, OR51I1, VTI1A, ZDHHC6, SCAND3,
EPB41L1, ELAC1, PLA2G4B, OR13C5, EIF5, RAB39B, NCOR1, MDN1, CES3, CFAP126, ERI1, OPRD1, TEX101, DHDDS, KRT25, REG3G, HS3ST2, KRT39, DNASE2B, IMMP1L, IL19, UQCC1, KPRP, GALC, TMEM128,
BBS12, KDM4C, PRSS23, SLC34A2, CROCC, PPP4R3B, DAPP1, PRAMEF17, ARRDC5, SEC14L3, MAP4K5, MFSD1, PTP4A1, ADCY10, IL36RN, TSPAN1, KLRG1, ANKLE1, OR2F1, PNKD, TAS2R42, GPR160, CCKAR, ADAMTS10, MT1A,
ZFYVE21, RIMBP2, ANTXRL, EXOC1L, ATP1A4, RPP30, FBXO38, ZDHHC22, ABHD5, OR10A3, AFF3, OR2W1, BPIFB2, TAS2R19, TSSK4, FOXRED1, SIM2, KRT27, ZNF33B, MKNK2, BPIFB4, DEFB125, GJA1, GPR52, AMZ1,
ZMYND12, PPCS, CARNMT1, CDC123, DAZL, FDXACB1, SNX31, SMCO1, PMEPA1, CNTN2, DNAJB8, CRYGD, NUTM2G, FAM186B, IFNL2, GPR35, RTL9, SPINK8, ZFYVE16, SPDL1, KAT6B, SFXN1, SCOC, FMO4, MLANA,
CEBPG, COL6A5, TBC1D3I, MS4A5, MYOM2, KLHDC10, MRPS9, REPIN1, CHORDC1, LYST, EFCAB13, GPR162, NRP2, NMRK2, SLC6A13, LGALS14, RAB2B, SAYSD1, ZCCHC7, INTS3, VWC2L, ZNF358, SPICP3, UGT1A6, SLC13A1,
MMAB, NLRP1, PCDHA3, TGFBRAP1, IGFBP7, ATP6V0E2, CTSF, STX7, ZC3H12B, ZC4H2, PAX2, OLFM4, PRKAB2, NIBAN2, LACTB, CFAP44, SUB1, ANGPTL1, THAP6, APOC3, TMEM216, OR8J3, PCDHGA10, MRPL13, SMIM20,
GLYATL1B, CLCN1, RPF2, NEUROD2, ARID3C, OR10T2, EIF3C, BABAM1, HYPK, CPT1C, NBPF4, NFYC, MT1E, IFIT1, CT45A8, TMEM33, ZKSCAN3, OR9H1, TRANK1, TRPC1, ELMOD3, DIPK1B, TRIML1, IDH1, IFIT2,
OR51F1, ARPIN-AP3S2, LDHAL6A, JMJD7, JMJD7-PLA2G4B, MAP2K6, DUSP29, RBM22, JCHAIN, SRFBP1, MAGEB10, FBN2, NOL6, SRSF3, VDAC2, PILRA, CDK15, CYP4Z1, CLDN12, APOA4, CDIN1, UBB, GALNT3, NUDT5, MS4A3,
ADAM22, TADA3, PPP1R2B, HPGDS, PLEKHO2, STATH, PAPOLG, RFXAP, AKAP14, P2RY13, INPP4A, LEPROTL1, CEP20, LYPD8, SSBP3, LEKR1, ANKRD37, CIB4, PRSS38, IAPP, MS4A15, PPP1R8, TRAPPC2L, COL19A1, UHMK1,
KRTAP9-9, UPK3B, LMOD3, KCNH6, SLC25A27, CYP39A1, IQCF5, RNF138, PHGDH, IGFL2, CRYGS, BCAS2, SUOX, NT5E, NICN1, DAW1, AHCYL2, ZNF559, ZNF559-ZNF177, TNP1, GPR85, SLC51B, ZNF385C, USB1, ASPM,
PNLDC1, PRXL2A, OR6V1, PLEKHG4B, SNIP1, CDK7, IFT140, HSPA6, PPM1E, EMSY, VCAN, PRR13, RNGTT, LYG1, DDR1, DEFB107A, PCDHB7, AGTR2, GRAMD1B, FAM149A, SLC18A1, PIKFYVE, MEI1, TFAP2B, FCAR,
DEFB103A, SLC24A4, TEX13D, DCLRE1B, GIMAP6, CFAP161, ZBED4, OGFR, SGK3, TAF6L, TMEM123, ACR, TCHHL1, VSIG8, GNG10, TXNDC2, OR8U3, ZNF589, SLC15A5, TNFAIP3, CPA5, RIN1, PRLH, ERGIC2, KCNJ6,
NEO1, TDRD6, ROPN1B, TRIP12, MARCKS, CCDC107, UBE2A, PLN, SEL1L, KCTD16, YIPF5, H1-8, ATMIN, GBP6, PLA2G1B, TRIM2, SPADH, ALDH3B1, TOR3A, MFF, HBB, HESX1, GOLGA8S, GOLGA8F, PGBD1,
ORC5, CCDC150, SERPINB7, CYB5A, MIX23, KCNK4, TOMM20L, MRPL48, HHLA1, PRKCA, RIMKLB, ZNF30, RPL10A, CAPN8, CASS4, ARHGAP11B, LHFPL2, SLC27A3, TAS2R30, RARS2, ORC3, DEFB112, TLR1, APOL4, TRIM26,
GPT2, SSH1, FAM237A, PRDX4, PLEKHF2, PLB1, SCAPER, SDHAF4, CYP3A5, ZBTB16, ENDOD1, HHLA2, TOMM5, DET1, NVL, TSG101, NFILZ, GOLGA7, HSD17B4, CIROZ, SPAG6, CDX2, ZWINT, PLGLB1, OR2L3,
CHP2, HOMER2, ADPRHL1, NPR1, SPZ1, BDNF, BORA, MZT1, LIPG, DYNAP, LNX1, TBC1D3B, PCDHA7, VAPB, PDE6G, OR5B12, NPM1, POLL, KLK10, PATJ, MPHOSPH10, HPDL, MAP3K19, NDUFAB1, AEN,
TGFBR2, KRT26, SCG2, ATOSA, LRRC19, CASP14, HMGN2, AREG, HDX, IL17F, MTX2, TSPAN32, OR2AE1, STK4, GATA6, OR6C68, NPC1L1, CRYGC, CSNK2A3, PHC1, RGS9BP, CACNA1D, TMEM186, TNFAIP2, ELSPBP1,
KCNG2, NODAL, TRMT44, HPGD, TSC1, OR4C13, ZFP64, CMC2, GOLGA6L9, LRRTM4, PSMD2, PSMC1, DNAJC6, HLA-DQA1, MS4A1, UBN2, PLVAP, PRDM13, MYRIP, AMPD2, CCNT2, FAM177B, KCNMB1, LYZ, OR13F1,
TTF2, BZW1, PIAS2, RPS5, AGRP, LRRC69, AGXT2, LPCAT2, ZNF22, OR13C3, PIMREG, ARL14EPL, GCLC, CLEC9A, ADAM29, CIBAR1, FOLR2, KRTAP13-4, ALS2, FABP6, GGT6, H4C7, ITM2B, PRIM2, VPS72,
GSTM4, DHX34, TTLL2, NINJ2, HGD, RALGAPA2, CHD4, KCTD6, ZNF331, SERPINE3, GPR42, CLVS1, GPR26, IZUMO3, HROB, TMEM71, PCNX4, RPRD2, TSPYL6, HOXC11, ASCL3, SPOCK3, TLE4, DNAJA4, BBOX1,
ATP13A2, METAP1, HOGA1, ZKSCAN7, C8B, CYP2A6, HPSE, ROBO2, PSMA3, TAS2R3, EYA2, HRH2, SWI5, PLPP6, SEMG2, NMRAL1, KIF16B, MAP1LC3A, VWF, UBE3C, CNGB1, TRIM74, LEO1, LYZL2, MRNIP,
COL5A2, MTARC2, OR4C46, SLC16A10, TSTD2, OR52E1, FBXO7, RMND5B, GLYATL2, DNAI7, ACSM1, EVI2B, LYAR, ZBTB49, SLC22A25, SLC19A1, SPOCD1, MTF2, ZNF333, MARVELD2, SLC37A1, ADAMTS13, BMP2, CIDEC, PHLPP2,
TNXB, CATIP, GSTA2, SERPINI1, PDCD10, CD177, PPY, CALM3, FFAR3, NIT2, MOCS2, EPX, JHY, GNG11, OPRM1, PRSS37, EXOC1, CCL27, TMEM37, SHMT2, FRK, TMEM139, SGPL1, GPR87, A4GNT,
CLEC1B, SLC25A37, TESK1, REG4, HEATR3, C1QTNF3, FICD, ANKS4B, TP53, INSYN2B, RPL3L, POLR3B, NANOS2, H2AP, GTF2H2C, OR6M1, ZNF229, TNFSF13B, BAG3, CALB1, LMNB1, FAM110A, CLEC3A, MUC17, AVPR1B,
CIMIP4, NANOS3, PDZD2, OR3A2, OR1R1, PHLDA1, KCNRG, ARL11, AQP12B, RD3L, KLRC1, MAVS, C1QB, GSDMB, CBY1, ZNF471, RNF139, THADA, NLRP3, MYL12B, LAX1, SERPINF1, GFAP, CYP4F2, BICRA,
OR51B4, ARSL, KRTAP12-4, SRGAP1, SPTLC3, CATSPER1, DOCK8, COX6A2, NAE1, RNF112, DERL1, TLR2, PTH2R, OCRL, MFNG, OPCML, ERICH2, CYCS, KCNJ15, LRP10, TNRC6B, OR5A1, COQ8A, ZNF782, ZNF532,
POLG2, MS4A10, IGFL3, DBF4B, OGT, KTN1, SLC9A7, OR8G5, PKD1L2, SCN8A, UTP11, DEFB1, UBE2B, CDKL3, THSD1, CPA4, MMP12, COL6A3, ZNF578, MAN1C1, RPH3A, RAPGEFL1, ZNF222, FUBP3, STMND1,
MSL3, DDX43, ARMH2, MAPK13, SAC3D1, PCDHGB5, MOSMO, PODXL, CTSA, PAPSS2, GOLIM4, SPINK7, OSBP, SLC39A13, SLC26A11, TET1, OR52N1, PRSS51, RNASE3, NLRP8, TMEM238L, INTS15, P2RY10, IL17B, SLC39A7,
RBM20, PABPC4L, SLC15A2, HIVEP1, GCNT4, ZDBF2, GNG8, TAGLN3, ZSCAN20, PRPSAP2, FAM20C, SEC23B, TYROBP, MOB4, CHRNA9, GP9, WFDC6, ZNF552, GALNT15, STYXL2, ITGAL, GRHPR, SIRPD, SPATC1L, MORC1,
CAPN12, RANBP1, PCDHGB6, GLYAT, NUF2, APEH, RPL4, ZNF177, OR11H12, SPATS2L, DRAXIN, FGFR1OP2, INTS13, CYP2C18, FAM47B, ARHGAP28, NSUN6, ARL5B, FIG4, CLEC3B, NTSR2, GPR151, CFC1B, MICB, PSG4,
HPX, TEC, GLMN, PSD4, ATRN, DQX1, LRRC4C, ETFRF1, COX7B, TMEM244, MEPE, TSPY10, BNIP3L, GLRA3, ATP6V1F, CTXN2, CACYBP, KRT40, PARD3B, TASL, TFPI, UGT2B15, LRRC53, ASPSCR1, RPL39L,
SCN2A, PRMT8, SEC24D, GNAO1, UTRN, H6PD, OR1J1, EFCC1, AMY1B, CD1E, NPIPB11, FCGR2C, MYL10, RAB5C, HSPD1, BHMT, PIGH, BBS2, RTP5, EGFL6, NR1H3, CARHSP1, DPEP1, TADA1, FAM229B,
ZNF593OS, GOLGA1, CUL1, NOTUM, ESCO1, PCSK6, OR2AP1, RIMS1, UTP20, PI4KA, GPR45, VHLL, CHRNA1, TGIF2, ZNF160, TYRP1, FAM24A, TAF1B, PWWP3B, FGF13, MROH9, GNL3L, ZNG1B, OR8A1, ABHD18,
SOX11, IGSF5, FGG, TRIML2, MCOLN2, HOXA6, CDH12, ATP11B, NAGA, GUCA1ANB-GUCA1A, NPAS1, IGSF1, FAM177A1, TIE1, RLIG1, TCEANC, GPATCH2, ATP7B, ALG11, GPR32, APOD, SERPINB5, RAC2, CCDC14, CELA2A,
SPTSSA, OR5T1, EDRF1, PLOD3, VGLL1, OR10J5, LYSMD2, TMOD2, LCE2B, HPCAL1, TRIM49, MITF, DYNLL1, OSBPL6, PSG6, SLC22A10, ACOX2, NBDY, CTAGE8, KLRB1, DRC2, IPO5, KLRF2, RAB34, ABHD2,
ARHGEF6, PECR, CASP12, AADACL2, NBEA, POLD4, BCL2L14, ARMCX5-GPRASP2, NME6, NUP85, DBH, DBT, SCGB3A2, SSR4, ABCC10, PNLIPRP2, LIN37, MS4A6E, ABCG8, HFM1, SPATA31A6, CFI, PTPRZ1, OR12D3, TLE3,
CCR8, HAS3, PACS2, CD248, KCTD17, OR4N4, OR4N4C, CRYBA4, SCARF1, CDPF1, CENPW, DYDC2, CA3, ST3GAL4, DGUOK, GPR171, FAM25G, RPS3, ZNF181, GCNT3, LRTM3, CCDC50, TNNI1, GNG2, MPG,
NRXN1, EIF3H, PREB, NME5, CH25H, ANKS1A, TAF11, SF3B2, IL17C, HAUS5, INSRR, CHCHD10, ZNF763, MAGEA8, ETFA, LNPK, PPP1R2C, YJU2, CAV1, ANKRD42, TMED4, CD300C, HMBS, ZNF585A, ACSM2A,
CMTM2, FRMD4A, LYRM9, MRAS, EPGN, LDLR, IFNW1, ECT2L, PGM1, BFSP2, COL4A6, OR4D10, KLF5, ZNF736, PCDHB9, DEFB116, LGALS9C, LOC102724652, ENOSF1, ARHGEF15, CCKBR, RAB6C, UBA1, PEX12, RBMS3,
ICOS, GPR17, CSTL1, CT45A1, TPK1, CACNA1S, COLEC10, CD109, ORM1, CATSPER2, MRPS21, PRAMEF11, PRAMEF6, OR12D2, TAS2R4, CRB1, TMEM125, SYNDIG1, BTNL2, DEFB118, PLEKHG3, CENPF, PKD2L2, MCCD1, TPH2,
PTER, IFNE, FXR1, KRTAP5-7, FOXO3B, FAM3C, GRIA1, PAM16, GTSF1, ZNF439, TTK, SSMEM1, AQP2, NPIPB5, MBD1, SLU7, ZBTB22, IQCC, KLF17, CDK2, DOCK3, RABGAP1, ITIH6, NPIPB8, ATP5PB,
AZIN2, MTERF1, KCTD4, OR52K1, TNFAIP6, KRT85, SLC22A9, DGKH, PSMB6, SLC6A7, NLRP11, ARID4A, CDK1, FUT9, COPG1, FAM135A, UBAP1L, ADGRF5, ZBP1, CDKAL1, TMPRSS4, RPS15A, NCLN, LRRTM3, GPBP1L1,
SRCAP, SNX18, CGGBP1, RBM27, MYOM3, POU2AF2, ADH1B, PARP16, OR1Q1, OR14J1, MRGPRX1, KMT5C, ZNF302, ZSCAN16, CARD16, CDC42EP1, MRAP2, SFPQ, CNOT10, TRO, CD101, NDUFA9, AKAP3, SMIM31, MDFIC2,
TTPA, CIMAP1C, OR51L1, CAVIN2, PTS, PPM1M, ADGRE2, EVI5, INF2, KRTAP17-1, DCAF11, FXYD7, H2AC4, PRDM1, MMP8, PIGS, IL26, CRLF2, ACTR10, FBXW8, SPACA3, PGA4, PGA5, PDCD11, ATP5MK,
FBXL5, ZBED11, HOXB3, HOXB6, OR4M2B, PIGG, ZNF721, ERCC5, ACBD5, CABS1, SAA2, PHACTR4, WFDC2, ZNF460, CYP1B1, PCSK5, POM121C, CASP7, VSIG1, AKAP1, ASCC1, TMEM236, GFM1, TANGO2, ARVCF,
CHIA, JAG2, TEX53, VPS33B, OR52E2, RAB5IF, MED31, SDC2, DAPK2, AGAP3, MECR, LGMN, PAIP1, SAA4, POMZP3, P2RY1, PLCL2, CLPTM1L, NUP205, TPD52, CCDC182, OR4D1, CD99, HIGD2A, SPC24,
TRIM64C, TXLNA, DPP8, ZMAT4, STOML3, RTP1, SUPV3L1, STRC, RCAN2, PLOD1, WWOX, SHOX2, PDE4D, RUSC2, OR52E6, CLIC4, PLA1A, DOK5, MOSPD3, APOBR, MTMR14, MUC3B, ATP8A1, XRCC2, SUPT3H,
CLHC1, SCPEP1, TMEM168, IKBKB, CD163L1, EPB42, TAS2R60, SPANXN4, ZNF343, SCHIP1, UBXN10, LSM8, GPC3, GLS2, GTF2F2, OR52E8, CCAR1, OR2H2, ATP6AP2, EVC2, FAM174A, TTLL3, P4HA2, TPBG, TPRX1,
CRX, MRPL40, FTMT, WBP2NL, FAM185A, CFHR2, DDI2, FAM240A, PPEF2, CNTLN, BANF2, PDE4C, AGA-DT, CREBL2, DDC, FLG, IL20RA, IKBKE, OR10W1, ARL14, PGLYRP1, TMEM178A, RBP7, MAN2C1, RASEF,
DEFB109B, CLDN34, PSMD8, SART1, TMPO, CCDC191, FBXL15, PRSS48, XPNPEP2, TDRD15, PPP1R3C, MED30, CSMD3, H2BC5, SAXO5, LRRC18, SPTLC1, FAM187B, CLRN3, TSHZ1, TRAPPC2, OFD1, SEMA4C, SLC4A1, SCP2D1,
ASB17, CLPTM1, ZNF605, CHFR, ATXN1L, GABPA, PGBD2, ZNF814, CCDC200, PRMT3, DCDC2B, NACAD, MAGEA9, CD74, FOXD4L3, LMO7, PRICKLE3, FGF12, SDR9C7, VSX2, EXD2, OR4D2, LIPN, ARHGEF26, RPS27A,
MRPS11, MRPL46, HSPB7, TIMM44, G0S2, VAC14, EIF3I, TP53TG5, SH3GLB1, CHMP1B, ARTN, RBM14-RBM4, IFI35, HTR4, RNF125, URB1, NUDC, LARP4, PKHD1L1, LINC02560, MRGPRE, STX1B, TNRC6A, MPHOSPH9, BTNL3,
OR7E24, FAM170B, NPIPB15, CD9, SLC2A4, LOC112694756, UBOX5, FASTKD5, STS, KLF18, MOGAT1, TRIQK, SLC29A3, WEE2, PDE6H, CLEC4A, PCMTD2, PCCA, STRIP1, CNGA3, ZNF32, RALGAPB, LILRA6, PDHA1, NDUFS3,
TMEM219, SHCBP1, CYP20A1, TMED3, ATG14, CEACAM19, CAPN1, XKR3, CASQ2, ZNF492, MECOM, NPAP1, DEFA6, SLC2A7, ACTA2, ARSH, RETNLB, GP2, ZKSCAN5, LAMTOR2, RTEL1, STMN3, LRRFIP1, PDIK1L, AAMP,
IFNG, PCLO, FABP2, RAD9B, CEL, OR6X1, NEUROD6, TMEM121, RAD51C, GLOD5, PFKFB2, SKOR2, GPR137, ATP2B3, CCDC89, P3R3URF, LNCEGFL7OS, CFHR1, GNMT, SPDYE13, MYEOV, APOBEC3A_B, CCDC160, GDF2, NDUFV1,
LGALS13, TMPRSS2, BCHE, TAAR2, PLD4, CNOT7, SACK1E, NAB1, NNT, KRT6C, THNSL2, IFITM3, GTF2H3, EIF2B1, CERS1, TBXAS1, NECTIN3, LPL, ATP6V0D2, CRYGA, ELANE, ARLN, ALG5, ENTPD1, STK25,
DUS2, ANKRD44, PIP4P1, HSD17B3, KCNMB3, ZNF518B, CHGA, SATL1, ZNF711, UTP4, ADAMTSL2, FSCN3, DGCR8, ZNF454, ADAM17, RNF151, ARHGEF28, NPRL2, CYB561D2, PRAMEF1, ERCC6L2, SLC39A10, VASH1, ACER3, TMIGD3,
FOXB1, DTX1, OTOGL, NEDD1, YJEFN3, PFDN5, ELP4, GDE1, EXOSC4, FLAD1, LRFN5, TBX20, CCDC148, PKP4, HAL, BLTP3A, S100PBP, RBBP5, DUSP14, HMGCL, PNRC2, LCE1D, PIWIL2, KRTAP22-1, DNAAF4,
QSOX1, ETV3, POLA2, SLC4A9, KCNC1, PHGR1, TPSAB1, GPRC6A, BBC3, HECTD2, MAGEA10, E2F3, CDR2, SCN4A, HMGB1, BCAN, NXF1, ITPA, SNAP47, CEP78, NPFFR2, TBC1D3G, UQCRQ, CYLC2, UBL4B,
TRMT10C, SMARCA4, CADM1, GAS2L1, PM20D1, LANCL1, OR14L1, BPGM, WNK3, TMEM63C, WDR43, GMPPA, GCNA, MUC7, NBPF19, CYP3A4, CCNI2, MRPL37, MINDY4B, AKAP9, VCAM1, SDE2, TTC9, ANO6, ARHGAP45,
INSL3, KCTD2, ZSCAN5C, DHRS1, NOP9, FAM228A, COPS8, PCBD1, ZSWIM1, KLK11, RSPH14, RAB36, DNMT3L, ATG9B, OR2T8, SLC6A16, GOLGA8T, GOLGA8Q, GOLGA8H, GOLGA8J, MXD4, MTA1, NPIPA6, SMG1, SLC35D2,
VSIG2, MED23, ENPP3, CD5, ALDH3A2, KCNA2, ELAC2, CUBN, ZNF202, SLC30A5, SPATA31E1, MORN2, DHX57, GBP4, CC2D1A, TCEAL9, FLNA, GOLGA6L4, CHST7, PTX3, SLC2A9, OR5M11, FBXO40, LUZP4, CETN1,
IRAK2, CRYAB, SCTR, TMEM45A, CNTF, EIF4G1, MROH2A, CACNB2, PVALEF, CDH20, TRPV2, SEMA3A, LIMS1, TBL3, MIER1, DNAI4, MEN1, PCDH15, KLRG2, TAF10, RPL12, LRSAM1, PSMA2, MRPL32, RFFL,
HM13, TMEM14A, AHNAK, SIAE, TBC1D3L, SLC7A7, MRPL52, UNC13C, SMAD1, ART3, HEPHL1, KRTAP20-2, PCDHGA7, ZNF862, PRELID3A, PCGF3, PRSS2, APEX2, BCL7A, FXYD2, SLC30A10, LDHD, GPX3, SGCD, SELENOV,
HPR, OAT, ZDHHC4, NDUFB2, PACSIN1, APOBEC3F, CALHM5, ANKAR, MARCHF6, PRRT3, CEP350, ANKRD52, BRSK1, TOP1MT, RBM4B, SYNPO2, PLAG1, CETN2, NSDHL, TMEM100, LRRN4, MAGEA2, CSAG3, PLEKHM2, ALG2,
SEC61B, PCDH11X, PCDH11Y, KRTAP3-1, RNFT1, SAMD7, IL15, KASH5, PRKG2, RXRB, ITGB7, PSEN2, TECTA, TNFAIP8, CD3D, CCDC124, LDHC, AHRR, TXNL1, ZC3H13, OR2C3, POU2F2, GCH1, MCHR1, CAPN9,
CASD1, ADNP2, LRRC37A2, KCNE2, KDM3A, FLII, SNRPN, INTS6L, FURIN, TJP2, DDHD2, NELL1, GATAD1, JADE2, CEACAM20, BCL2L2, HORMAD2, SAMD13, AHSP, SLC35E3, BTBD8, MYLK2, ACD, RAB42, ZCCHC17,
SNRNP40, RNF17, ACTL10, IL23A, ZNF606-AS1, HIF1A, ASIC3, MRPS27, SPDYE21, PKD1L1, ZNF486, OR1J4, GRAMD1A, CRAMP1, PCDHGA11, CWC27, COA6, TLCD1, GNLY, SMTNL1, PDK2, BAD, RNF207, RIPOR2, CASQ1,
CLSTN1, PITPNC1, OSCP1, OR2G2, ADAP2, TEFM, PSG8, PPIL2, GARIN3, CCL23, NHSL3, TEX13C, CMC1, CD37, OAS1, UGT1A3, HJV, IGFL4, DCAF10, AP3B1, SSH3, ZNF347, ACAD9, CP, RTL1,
LDB2, MOCOS, SOX15, RAB40AL, MBD4, NCF1, LYRM1, ATP5MC2, USHBP1, CSE1L, PERM1, RNF180, HEPACAM2, ROBO4, CLTB, CEACAM21, GSKIP, ATG2B, DENND1B, SLC12A9, GPSM2, PRMT1, SAMD9, PPP1R10, CPNE4,
ERGIC1, PHACTR1, WNT8B, PBX1, METTL6, VIT, NXPE2, CHIT1, IFT172, TINF2, RAB19, TMEM38B, NLGN3, CAPN3, GYS2, LRTM2, CCL17, FTSJ3, FCGR3B, ZNF530, WAC, NTMT1, USP38, MMP26, LOC107985101,
ARHGEF19, HEXB, RGS21, DLGAP5, PDCL2, RIPK4, TEX51, FKBP5, MADD, NDUFB9, SPRTN, KY, TUT7, CT45A7, WNT10B, SLAMF9, NUP58, POLR2D, DNHD1, OR13C2, TSPAN19, LRRIQ1, RHEX, ATP13A5, CTSC,
TMEM72, HSPA4L, TRIM64, ARID3A, MEP1A, DMAC2, TRAF5, PTN, HOATZ, FCN1, UBE2E1, ANKRD39, SPDYE11, ANKRD23, SPDYE17, SPDYE12, GGA2, ACTR1A, WDR88, WBP4, ELOF1, L1TD1, GARRE1, MRPL47, MICU2,
NDUFB5, OR5AS1, CREM, PGLYRP4, TMED10, NXPE1, PRR7, EPSTI1, ACTG2, LRRC74A, ANGEL1, LTB, NFKBID, ZNF549, TMSB4Y, C1R, VRK2, IL34, ASB4, FKBP2, GJE1, KXD1, FKBP1C, SNTA1, RGPD8,
RTCA, SEC14L1, OSBPL5, SRPRA, APOL3, CPE, NCOA7, EXTL1, NR4A1, OR10K1, PPIL3, ADGRE5, LRRC1, MS4A12, EBLN1, PLAAT3, HKDC1, E2F4, OR6B1, AGK, HSD17B14, OR6C74, CGREF1, EED, DCAF8L2,
MMP24, NIPSNAP2, TERF2, HDAC1, NHERF4, NCBP1, PCDHGA9, GABRR3, TMEM102, HEXD, VXN, ZNF112, USP29, KPNA5, PROCR, UBR1, TMEM91, SLC8A1, FBXO34, COMMD3, CIRBP, ITGAD, FKBP11, EML6, CORIN,
FBXO43, DEFA5, TMEM8B, ARID1B, TLN2, FGL2, ITPR1, ATP13A3, SORCS3, EHBP1L1, ABCF1, OR2J2, CIMIP1, PALD1, VENTX, FUZ, FAM209B, SH3BGRL, BTBD10, RIMBP3B, MRPL53, JPT1, NCCRP1, TPD52L3, EIF2B2

Set: TBX19
T-box 19. This gene is a member of a phylogenetically conserved family of genes that share a common DNA-binding domain, the T-box. T-box genes encode transcription factors involved in the regulation of developmental processes. Mutations in this gene were found in patients with isolated deficiency of pituitary POMC-derived ACTH, suggesting an essential role for this gene in differentiation of the pituitary POMC lineage. ACTH deficiency is characterized by adrenal insufficiency symptoms such as weight loss, lack of appetite (anorexia), weakness, nausea, vomiting, and low blood pressure. [provided by RefSeq, Jul 2008] (NCBI Entrez Gene Database, 9095)
Link: https://ncbi.nlm.nih.gov/gene/9095
